# Dentin Dysplasia

Organism: Homo sapiens
Source: DisGeNET, all sources
Class: Disease or Syndrome

Score 0.1 to 0.3 (5):
AMELY, MMP20, ENAM, SSUH2, WDR72

Score below 0.1, mostly text-mined (11):
DSPP, VPS4B, ACVR1, ALPL, AKR1C1, AKR1C2, SLC6A2, SLC6A5, TSPAN1, NET1, PRPF38B

UMLS: C0011430
